# Spinocerebellar ataxia type 10 ORPHA:98761

Organism: Homo sapiens
Source: Enrichr library Orphanet Augmented 2021
Set type: genes associated with a disease
Resource: http://www.orphadata.org/

Genes (101):
AASDHPPT ADH5 AP2B1 ARL3 ATIC ATP5F1B ATP5PO ATXN10 BRMS1L C1QBP CCT8 CLNS1A CNIH1 COPS4 COPS8 CSE1L DCTN2 DDX1 DLAT DRG1 DYNC1I2 ENOPH1 ERI3 ESD EXTL2
FARSB FH FKBP3 GCSH GLO1 GOT2 GRSF1 HDAC2 HPF1 HSP90AB1 IARS1 ILF2 IPO5 IPO9 LANCL1 MBTPS2 MDH1 METAP2 MORF4L1 MORF4L2 MRPL15 MRPL19 MRPL3 MRPL45 MRPS27
MRPS35 MTCH2 MTX2 NAE1 NARS1 NDUFA8 NUDT21 OCIAD1 OLA1 PAIP1 PEBP1 PPIA PPIL1 PPP2R1A PRDX3 PRPS1 PSAT1 PSMB5 PSMD1 PSMD14 PTGES3 RAN RBBP7 RCN2 RTRAF
SAE1 SAMM50 SEPHS1 SEPTIN2 SLC25A17 SRP9 SRR ST13 STRAP SUCLA2 TMEM14A TMEM237 TOMM20 TRUB1 TSN TUBA1B TUBB UBE2N UBE2V2 USP14 VDAC2 VTA1 WASF1 XRCC6 YWHAE
YWHAQ
